Relations of Homo sapiens APOBEC3A in curated interaction databases, through Pathway Commons

APOBEC3A interacts with AGPAT1 (BioGRID) [PMID 33961781]; CDK15 (IntAct/BioGRID) [PMID 28514442]; CUL2 (BioGRID) [PMID 29367246]; DDX19B (IntAct/BioGRID) [PMID 28514442]; H2AB1 (BioGRID) [PMID 33961781]; HAGH (IntAct/BioGRID) [PMID 32296183]; HTT (BioGRID) [PMID 26025364]; MAPT (BioGRID) [PMID 29382714]; RBM39 (BioGRID) [PMID 28302793]; SIK1 (BioGRID) [PMID 33961781]; SNCA (BioGRID) [PMID 18614564]; STAMBP (IntAct/BioGRID) [PMID 32296183]; TRIB3 (BioGRID) [PMID 22977230]; VHL (BioGRID) [PMID 34004371].